# TG(24:1(15Z)/15:0/18:3(9Z,12Z,15Z))

Organism: Homo sapiens
Source: Harmonizome dataset HMDB Metabolites of Enzymes
Set type: metabolite
Association: protein-metabolite associations by manual literature curation
Measurement: association by literature curation

Genes (34):
- CPT1A (carnitine palmitoyltransferase 1A)
- PNLIP (pancreatic lipase)
- APOB (apolipoprotein B)
- MTTP (microsomal triglyceride transfer protein)
- LIPA (lipase A, lysosomal acid type)
- MOGAT1 (monoacylglycerol O-acyltransferase 1)
- DGAT2 (diacylglycerol O-acyltransferase 2)
- LIPC (lipase C, hepatic type)
- PNLIPRP2 (pancreatic lipase related protein 2 (gene/pseudogene))
- MOGAT3 (monoacylglycerol O-acyltransferase 3)
- APOA4 (apolipoprotein A4)
- LIPE (lipase E, hormone sensitive type)
- CD36 (CD36 molecule (CD36 blood group))
- MGLL (monoglyceride lipase)
- CPT1B (carnitine palmitoyltransferase 1B)
- CES1 (carboxylesterase 1)
- DGAT1 (diacylglycerol O-acyltransferase 1)
- PLB1 (phospholipase B1)
- LIPF (lipase F, gastric type)
- CEL (carboxyl ester lipase)
- SLC27A1 (solute carrier family 27 member 1)
- APOE (apolipoprotein E)
- PNPLA3 (patatin like domain 3, 1-acylglycerol-3-phosphate O-acyltransferase)
- LPL (lipoprotein lipase)
- APOA5 (apolipoprotein A5)
- PNPLA4 (patatin like domain 4, phospholipase and triacylglycerol lipase)
- CETP (cholesteryl ester transfer protein)
- APOC3 (apolipoprotein C3)
- MOGAT2 (monoacylglycerol O-acyltransferase 2)
- P4HB (prolyl 4-hydroxylase subunit beta)
- LIPG (lipase G, endothelial type)
- CPT2 (carnitine palmitoyltransferase 2)
- PNLIPRP1 (pancreatic lipase related protein 1)
- APOA1 (apolipoprotein A1)

Link: http://www.hmdb.ca/metabolites/HMDB51942
